Organism: Dictyostelium discoideum
Source: Gene Ontology annotations
Aspect: biological process
Evidence codes: IBA biological aspect of ancestor

Genes annotated directly (1):
- DDB_G0281043 (hypothetical protein): involved in, IBA

GO term: establishment of protein localization to endoplasmic reticulum membrane
The directed movement of a protein to a specific location in the endoplasmic reticulum membrane.
Identifier: GO:0097051
Synonyms: establishment of protein localisation in endoplasmic reticulum membrane; establishment of protein localization in endoplasmic reticulum membrane
Parent terms: is a establishment of protein localization to endoplasmic reticulum; is a establishment of protein localization to membrane
